GO term: intramolecular transferase activity
Species: Candidozyma auris
Database: Gene Ontology annotations
Description: Catalysis of the transfer of a functional group from one position to another within a single molecule.
Identifier: GO:0016866
Synonyms: mutase activity
Parent terms: is a isomerase activity
Child terms with annotated genes: chorismate mutase activity (2); pseudouridine synthase activity (7); intramolecular phosphotransferase activity (11); 5-(carboxyamino)imidazole ribonucleotide mutase activity (1)
Aspect: molecular function
Evidence codes: IEA electronic annotation

Genes annotated directly (2):
- B9J08_005007: enables, IEA
- CJI97_005090: enables, IEA

Further genes annotated to more specific terms (21):
- B9J08_002368
- B9J08_002474
- B9J08_002477
- B9J08_002512
- B9J08_003371
- B9J08_003573
- B9J08_004375
- CJI97_001547
- CJI97_001737
- CJI97_001881
- CJI97_002017
- CJI97_002020
- CJI97_002057
- CJI97_002654
- CJI97_003446
- CJI97_003646
- CJI97_003899
- CJI97_003913
- CJI97_004071
- CJI97_004438
- CJI97_004638
